L-threonine catabolic process to glycine (GO:0019518)
Homo sapiens, miEAA, GO Annotations indirect mature

microRNAs (3):
- hsa-miR-15a-5p
- hsa-miR-16-5p
- hsa-miR-375-3p
